Organism: Homo sapiens
Source: Rat Genome Database disease ontology annotations
Evidence codes: IAGP association of genotype and phenotype

Genes annotated directly (1):
- COA6 (cytochrome c oxidase assembly factor 6): IAGP from ClinVar; IAGP from OMIM; IAGP from ClinVar PMID:24549041; 2 more

Disease: mitochondrial complex IV deficiency nuclear type 13
A COX deficiency, infantile mitochondrial myopathy that has material basis in homozygous or compound heterozygous mutation in the COA6 gene on chromosome 1q42.
Identifier: DOID:0080360
Synonyms: CEMCOX4; COA6-RELATED CONDITION; fatal infantile cardioencephalomyopathy due to cytochrome c oxidase (COX) deficiency-4; fatal infantile cardioencephalomyopathy due to cytochrome c oxidase deficiency 4; MC4DN13
Parent terms: is a COX deficiency, infantile mitochondrial myopathy; is a autosomal recessive disease
